4-deoxy-L-threo-5-hexosulose-uronate ketol-isomerase activity
Escherichia coli K-12, Gene Ontology annotations

Catalysis of the reaction: 5-dehydro-4-deoxy-D-glucuronate = 3-deoxy-D-glycero-2,5-hexodiulosonate.

Identifier: GO:0008697
Parent terms: is a intramolecular oxidoreductase activity, interconverting aldoses and ketoses
Aspect: molecular function
Evidence codes: IBA biological aspect of ancestor; IDA direct assay; IEA electronic annotation

Genes annotated directly (1):
- kduI (5-dehydro-4-deoxy-D-glucuronate isomerase): enables, IDA PMID:25605731; IEA; IBA
